Retinal pigment epithelial mottling
Homo sapiens, DisGeNET, all sources

UMLS: C1857644
Class: Finding

Score 0.1 to 0.3 (16):
- ABCA4 (ATP binding cassette subfamily A member 4)
- ERCC8 (ERCC excision repair 8, CSA ubiquitin ligase complex subunit)
- CTNS (cystinosin, lysosomal cystine transporter)
- GUCA1A (guanylate cyclase activator 1A)
- GUCY2D (guanylate cyclase 2D, retinal)
- MT-ATP6 (mitochondrially encoded ATP synthase 6)
- RDH5 (retinol dehydrogenase 5)
- PRPH2 (peripherin 2)
- RHO (rhodopsin)
- RLBP1 (retinaldehyde binding protein 1)
- ELOVL4 (ELOVL fatty acid elongase 4)
- SLC35A2 (solute carrier family 35 member A2)
- PROM1 (prominin 1)
- CNGB3 (cyclic nucleotide gated channel subunit beta 3)
- SELENOI (selenoprotein I)
- CACNA2D4 (calcium voltage-gated channel auxiliary subunit alpha2delta 4)
